C-X-C chemokine receptor type 1 (CXCR1)
Therapeutic Target Database, successful target

Gene: CXCR1
Synonyms: Interleukin-8 receptor A; IL8RA; IL-8R A; IL-8 receptor type 1; High affinity interleukin-8 receptor A; CXCR-1; CXC-R1; CMKAR1; CDw128a; CD181
Class: GPCR rhodopsin
Function: Binding of IL-8 to the receptor causes activation of neutrophils. This response is mediated via a G-protein that activate a phosphatidylinositol-calcium second messenger system. This receptor binds to IL-8 with a high affinity and to MGSA (GRO) with a low affinity. Receptor to interleukin-8, which is a powerful neutrophils chemotactic factor.

Drugs by highest clinical status
Approved: Ibuprofen (inhibitor)
Phase 3: Reparixin (modulator)
Phase 2: SCH-527123 (antagonist)
Phase 1: SX-682
Withdrawn from market: INDOPROFEN (inhibitor)
Discontinued in Phase 2: R-ketoprofen (inhibitor)
Investigative: 1-(2-Bromo-phenyl)-3-(2,4-dihydroxy-phenyl)-urea (inhibitor); 2-(3-Isopropyl-phenyl)-propionic acid (inhibitor); 2-[3-(1-Phenyl-ethyl)-phenyl]-propionic acid (inhibitor); (R)-2-(4-Isobutyl-phenyl)-propionamide (inhibitor); (R)-N-Hydroxy-2-(4-isobutyl-phenyl)-propionamide (inhibitor); 2-[3-(2-Methyl-butyl)-phenyl]-propionic acid (inhibitor); (R)-2-(4-Isobutyl-phenyl)-N-methoxy-propionamide (inhibitor); Il-8((3-73))K11R (agonist); 2-[3-(1-Hydroxy-propyl)-phenyl]-propionic acid (inhibitor); 2-(3-Isobutyl-phenyl)-propionic acid (inhibitor); 1-(2-hydroxy-4-nitrophenyl)-3-phenylurea (inhibitor); (R)-3-(4-Isobutyl-phenyl)-butan-2-one (inhibitor)
